# positive regulation of telomerase activity

Organism: Homo sapiens
Source: miEAA, miRPathDB GO Biological process mature

microRNAs (13):
hsa-miR-101-3p hsa-miR-34a-3p hsa-miR-550a-3p hsa-miR-130a-3p hsa-miR-135a-5p hsa-miR-3927-5p hsa-miR-378a-3p hsa-miR-214-3p hsa-miR-5003-5p hsa-miR-494-3p hsa-miR-186-5p hsa-miR-148a-3p hsa-miR-451a
